Cycas revoluta: curated Gene Ontology annotations
Source: UniProt-GOA
Evidence codes: ISS sequence or structural similarity

extracellular region (cellular component, GO:0005576)
- P85347 (Peroxidase 2): located in, ISS
- P85433 (Peroxidase 7): located in, ISS
- P85434 (Peroxidase 8): located in, ISS
- P85432 (Peroxidase 6): located in, ISS
- P85976 (Peroxidase 9): located in, ISS
- P85349 (Peroxidase 4): located in, ISS
- P85431 (Peroxidase 5): located in, ISS
- P85346 (Peroxidase 1): located in, ISS
- P85348 (Peroxidase 3): located in, ISS
